# BARX2 (BARX homeobox 2)

Organism: Homo sapiens
Source: ChEA3 tissue library, endocrine glands
Content: genes co-expressed with the factor in samples of this tissue

Co-expressed genes (300):
CFAP107, CYP4F62P, AGAP14P, TMEM52B, LRRC19, SULT1C5P, TUSC2, FABP7, SNTG2, RPL7AP26, RPL36P18, SIAH3, PABPC1P11, FUNDC2P2, UPK1B, RBM38, SPDYE11, ZDHHC19, IGLV3-15, CFC1B, RP11-361M4.1, C2orf78, RP11-455B2.9, NLRP2B, RP11-546B8.1,
CFC1, THA1P, TBX18, AL354828.1, ADRA1D, AC005722.4, RPL3P5, CLCN3P1, SAYSD1, HNRNPA1P26, SPDYE12, CELA2B, RPL7P8, HMGB1P10, BCL2L12, RPSAP11, MTHFD1P1, CEACAM22P, PHF7, PABPC1L2A, SPRN, DHRS4L1, POLR3C, RASA4CP, HOXC4,
FRG1HP, OR5BK1P, NLRP11, CIDECP1, TMPRSS11BNL, LENG1, MTND4P26, TUBA4B, TIMM10, PCDHGA3, GABRG2, MRPL55, TBC1D25, H3C9P, MTCO1P15, SERBP1P5, HSPD1P2, STOML2, TBC1D20, LRRIQ3, RP11-193H5.7, UQCC4, USP2, FRG1JP, E2F3P2,
AP000344.4, AOC1, AC007318.5, RP11-500M8.7, ADORA2A, SMIM31, CCDC60, RASA4DP, TXK, GUSBP5, VRTN, SHLD1, RP11-174O3.1, OSR1, SMG1P7, MTCO1P18, NOS2P3, TRPM1, AC009133.22, MTG1, AC010287.1, BPI, TSGA13, RPS10P2, AC074019.2,
B3GNT6, TTLL6, TRIM21, ORC3, PNOC, TCP11L2, SLC1A6, STKLD1, MRPS18B, HSD17B8, RP11-234B24.6, CKMT2, ZNF671, PCDHGB8P, RASIP1, MUC2, SIRT5, PNMA8B, WIPI2, ZNF500, RPH3AL, LRRC56, ELP5, SPDYE15, LRWD1,
CEP15, RP11-1023L17.2, RP11-864N7.2, SLC25A41, APPBP2, MYL12AP1, XKRX, HSD17B10, USE1, AC073264.10, OAF, CCNB3, ARK2C, PPIAL4G, USHBP1, CENPP, ABCC2, E2F6, C6orf163, PRXL2B, TSPYL3, AC000089.3, SDR42E2, COL9A1, UEVLD,
FLYWCH2, MZF1, C1QTNF4, BTF3P2, PZP2P, MED31, ZMYM6, CSPG4P13, HINT2, TK1, MTND1P15, HOXD8, RP11-69M1.4, MTND4P16, SOX6, CEACAM1, MRPL2, RPL7P50, DFFB, TOR1A, MRPL11, PPIAP29, MTPAP, PCED1A, CNTD1,
FBXO31, NKAP, VIPAS39, DNPH1, SLC25A4, PDCD2, DLGAP3, POLR2L, MTCO1P42, POC5, RPL7P32, PCIF1, RANP6, CAMK2A, CHID1, HAUS4, MRM3, WDR70, LCA5L, SLC7A9, FAM9C, SNRNP27, MPC1, ARL11, KLHL34,
UROD, PYY2, KIAA1958, CENPV, RPS16P9, ZRANB3, PADI4, TREX2, SDSL, DLEC1, CHTF8P1, CNTNAP3, SHC4, RPL7AP34, RP11-208P4.1, RP11-69L16.5, ZNF546, CIMIP5, ZNF764, SLC13A3, EIF3FP3, SPACA7, CEP41, SS18L2, PCDHB2,
SCN1A, ATP6V1B1, AC006011.4, RPL3P1, PSMC3IP, WNT2B, CTC-232H10.1, RFNG, RP11-347H15.5, CHRM5, EEF1A1P3, SEPTIN14, STAMBP, SDCBPP3, BOLL, RGS12, GDF5-AS1, LSM10, ARGFXP2, IQCF1, NR6A1, PAX4, BMP3, PRDX3P2, UBBP5,
ZNF517, NUBP2, PCDHB11, PTMAP5, LYL1, CNKSR3, LRG1, MDH2, TVP23C, SPDYE3, RP11-791G16.2, NDUFAF5, MCRIP2, PIGY, GOLGA7B, VPS33A, RBM23, MRPS24, CATSPER2P1, RPL30P4, STRA13, H2BC12, RPS18P12, TMCO5B, PHOSPHO1,
THG1L, ABCC13, FAAP24, TPRN, MOB1B, FECH, RP1-40G4P.1, ZNF99, TCHP, AIRE, TIMM29, RP11-193H5.8, ACP7, MCEE, ACP1, PTGER1, MYL5, FDXR, TPM2, ECH1, SCLT1, PPIAL4A, CHRNE, DTX2, CCL28
